Compound: I-BET726
Species: Homo sapiens
Database: Probes & Drugs

Targets (15):
- BRD2 (bromodomain containing 2): biochemical pActivity 7.16
- BRD3 (bromodomain containing 3): biochemical pActivity 8.2
- BRD4 (bromodomain containing 4): biochemical pActivity 8.0
- BRDT (bromodomain testis associated): biochemical pActivity 5.9
- BRWD1 (bromodomain and WD repeat domain containing 1): biochemical pActivity 4.5
- CREBBP (CREB binding lysine acetyltransferase): biochemical pActivity 4.85
- CYP2C19 (cytochrome P450 family 2 subfamily C member 19): biochemical pActivity 4.92
- CYP2C9 (cytochrome P450 family 2 subfamily C member 9): biochemical pActivity 4.89
- CYP3A4 (cytochrome P450 family 3 subfamily A member 4): biochemical pActivity 4.59
- EP300 (EP300 lysine acetyltransferase): biochemical pActivity 4.5
- PBRM1 (polybromo 1): biochemical pActivity 6.2
- TAF1 (TATA-box binding protein associated factor 1): biochemical pActivity 4.5
- TAF1L (TATA-box binding protein associated factor 1 like): biochemical pActivity 4.5
- TRIM24 (tripartite motif containing 24): biochemical pActivity 4.9
- TRIM33 (tripartite motif containing 33): biochemical pActivity 4.8
